Disease: Diabetic arteriosclerosis
Species: Homo sapiens
Database: DisGeNET, all sources
UMLS: C2609289
Class: Disease or Syndrome

Score below 0.1, mostly text-mined (9):
- AKT1 (AKT serine/threonine kinase 1)
- PIK3CA (phosphatidylinositol-4,5-bisphosphate 3-kinase catalytic subunit alpha)
- PIK3CB (phosphatidylinositol-4,5-bisphosphate 3-kinase catalytic subunit beta)
- PIK3CD (phosphatidylinositol-4,5-bisphosphate 3-kinase catalytic subunit delta)
- PIK3CG (phosphatidylinositol-4,5-bisphosphate 3-kinase catalytic subunit gamma)
- PTH (parathyroid hormone)
- EIF4A3 (eukaryotic translation initiation factor 4A3)
- HOXA11-AS (HOXA11 antisense RNA)
- FALEC (focally amplified lncRNA regulator of ECM1)
